Organism: Homo sapiens
Source: ChEA3 tissue library, endocrine glands
Content: genes co-expressed with the factor in samples of this tissue

Co-expressed genes (300):
ZNF77, TOE1, MYNN, GNRH1, SLF1, ZBTB49, XRCC4, TRIT1, AC016549.1, THOC1, CDC42P5, GFPT2, NFRKB, TXLNG, TMEM39B, CDK5RAP1, MZT1, CTD-2583A14.10, OSER1, KLF3P1, TMEM222, RP11-77K12.1, GPATCH3, PRPF39, UBE2C,
FANCB, CEP85, CKAP2L, CDKN3, FUBP1, CDC42P3, ZNF622, LIN9, VAC14, NRF1, PATL1, BARD1, CPSF6, ZNF143, PPP2R2A, SASS6, AC068491.3, SEC61A2, CKS2, FERRY3, SLFNL1, CHTF18, KCTD5, CTB-134H23.2, CDC23,
RP11-20L24.1, FANCM, NF1P9, GMEB2, TENT4A, DDX47, GS1-124K5.12, CCDC93, VCPKMT, DCAF15, NFYA, AP000866.1, KPNA2, SH2D5, TRMT61A, CDK1, ATP5MC1P4, SETSIP, RBM19, NUP107, CLDND1, ZSCAN20, ZBTB43, VBP1, CHORDC1,
TUT7, THOC6, AC005795.1, TRA2A, TICRR, TROAP, PRKAG2, HMGB2, MAFG, RP13-88F20.1, CLP1, PPAN, CTU1, CDC25C, CCNT1, ZNF654, SLC26A5, RP1-130H16.18, PSRC1, BTF3P5, MSANTD3-TMEFF1, ZNF670, RPS20P24, RPL21P65, SART3,
PWWP2A, RPS6P16, USP36, SERTAD2, TBK1, TMA16P2, CCNB1, PRDM8, LPXN, MPP3, QSOX2, HUS1, CTC-463N11.1, BAIAP2, ZNF138, PFDN4, RP11-3K24.2, EPCIP, RPLP1P13, CCNB2, TRMT11, RUMY1, SLC7A6OS, RAD1P1, CDK11A,
SQSTM1, RPL31P3, ZHX1-C8orf76, ZNF807P, SLC24A5, NKAPL, NUSAP1, RP11-445P17.5, DDX39A, ZNF281, CKAP2, PALM2AKAP2, TMPRSS11A, RPS26P52, POLR3D, NUF2, ADORA2B, CDC45, DNAJC8, RP11-488L18.1, MAGOH, RP11-597K23.1, NAT1, PRP4K, EPG5,
TGDS, TNFSF9, MCU, GAPDHP27, PHB1P8, RP11-686D22.3, GEM, ZBTB34, CHD1, DLGAP5, RPL7P18, TBCE, CTNNBL1, TIMM8A, RPSAP52, KIF4B, CENPQ, HNRNPA1P59, CEP295NL, CELF1, ULBP2, HNRNPA3P9, MYSM1, KRABD3, ZNF335,
MCTP1, PAK1IP1, SDCBP, M6PR, SMIM18, ALKBH1, MAPRE1, RP11-635N19.2, NAP1L4P1, KIF15, RP11-611O2.2, RP11-734E19.1, ATG3, ZNF280A, SCML1, KRT18P61, LCORL, RPL7L1P3, MMP21, KB-1247B1.1, CROCCP1, CALHM1, RP11-182N22.7, RP11-54D18.4, AC093616.4,
EIF1, KIR2DP1, PTTG3P, PGK1P2, CENPW, AC097711.1, PKP4P1, RP11-18B3.2, HMGB1P14, SNRPEP3, RP11-38G5.3, CCT5P2, HCRTR2, ALG1L10P, RPL21P2, CDK5R1, DYNLL1P2, PIGFP1, ZNF146, RP11-603J24.9, RP4-761I2.5, PLAGL2, TMSB15A, CWC22, MAPK6,
KITLG, CHRNA10, YARS1, ADNP2, HNRNPCP7, RHOXF1P3, OR52A4P, DDI2, RP11-778J16.2, DKK1, HNRNPA1P64, ADIPOR1P2, ELL, GNPDA1, ARL6IP1, NEMP1, RPL7AP57, CBX5P1, ALG1L11P, PRNP, AC124914.3, GZF1, RPS10P20, RP11-810D13.1, IL1R2,
OR4K3, ZBTB17, SNAPC1, RP1-49C23.1, SCYL2, HSPA8P18, RP4-566D2.1, SRFBP1, OTUD3, AC105402.3, AC002069.5, RPL30P5, MED26, PBK, PTCD3, PRPF38A, CTB-2L9.1, RP11-512F24.1, RPL21P112, HMGB1P16, RPL6P9, FEM1C, RPL22P22, VDAC3P1, TMPRSS9,
RP3-382I10.7, CRY1, IQCJ-SCHIP1, RP5-1049G16.4, TMED7-TICAM2, HSP90B3P, FUBP3, SRP72P2, AC007899.3, MTF1, CENPE, CH17-431G21.1, FOXC1, RAB3B, HNRNPDP1, ZKSCAN4, MIER1, TRMT2A, C18orf54, AKNAD1, AC009963.6, NUFIP1P1, BTF3P4, RP5-1052I5.2, RPS20P21

Transcription factor: ZNF202 (zinc finger protein 202)
